# Stuttering, Developmental

Organism: Homo sapiens
Source: DisGeNET, all sources
Class: Sign or Symptom

Score 0.3 or more (1):
CNTNAP2

Score below 0.1, mostly text-mined (12):
CYP17A1, CYP19A1, DRD2, MSMB, MST1, SHBG, SLC6A3, TYMS, AP4E1, PYCARD, TMPRSS13, LMLN

UMLS: C0751529
